# TG(18:1(11Z)/20:3(5Z,8Z,11Z)/18:2(9Z,12Z))

Organism: Homo sapiens
Source: Harmonizome dataset HMDB Metabolites of Enzymes
Set type: metabolite
Association: protein-metabolite associations by manual literature curation
Measurement: association by literature curation

Genes (34):
APOA1, APOA4, APOA5, APOB, APOC3, APOE, CD36, CEL, CES1, CETP, CPT1A, CPT1B, CPT2, DGAT1, DGAT2, LIPA, LIPC, LIPE, LIPF, LIPG, LPL, MGLL, MOGAT1, MOGAT2, MOGAT3,
MTTP, P4HB, PLB1, PNLIP, PNLIPRP1, PNLIPRP2, PNPLA3, PNPLA4, SLC27A1

Link: http://www.hmdb.ca/metabolites/HMDB49330
